# ID2

Organism: Homo sapiens
Source: miEAA, NPInter mature

microRNAs (22):
hsa-miR-378a-5p, hsa-miR-4325, hsa-miR-518a-3p, hsa-miR-527, hsa-miR-19a-3p, hsa-miR-19b-1-5p, hsa-miR-224-3p, hsa-miR-145-3p, hsa-miR-3065-3p, hsa-miR-4291, hsa-miR-130a-3p, hsa-miR-522-3p, hsa-miR-563, hsa-miR-410-3p, hsa-miR-340-5p, hsa-miR-130b-3p, hsa-miR-142-3p, hsa-miR-186-3p, hsa-miR-380-3p, hsa-miR-5590-3p, hsa-miR-433-3p, hsa-miR-203a-3p
